Gene list: Hypoplasia of the ear cartilage
Species: Homo sapiens
Database: Enrichr library DisGeNET
Set type: genes associated with a disease
Resource: https://www.disgenet.org

Genes (9):
CD96 DZIP1L LAGE3 NUP107 OSGEP PKHD1 TP53RK TPRKB WDR73
